Disease: Friedreich ataxia
Species: Homo sapiens
Database: GenCC gene-disease validity submissions
Identifier: MONDO:0100339

Genes (1):
- FXN (frataxin): definitive (autosomal recessive, ClinGen) PMID:8596916 PMID:8841185; strong (autosomal recessive, PanelApp Australia) PMID:20301458 PMID:26704351
